adult doublesex neuron
Drosophila melanogaster, Alliance of Genome Resources curated wild-type expression

Doublesex-expressing neuron of the adult. Most dsx neurons of the central brain are generated by the type II DM4, DL2 (CP1) and DM2 neuroblasts (Ren et al., 2016).

Identifier: FBbt:00047347
Parent terms: is a adult neuron
Child terms with annotated genes: adult doublesex TN1 (male) neuron (3); adult doublesex TN2 (male) neuron (2); adult abdominal doublesex neuron (5); adult brain doublesex neuron (6); adult fruitless dPR1 neuron (1)

Genes expressed here (2):
- elav (embryonic lethal abnormal vision): (adult stage, in situ reporter) PMID:31612860
- dsx (doublesex): (adult stage, in situ reporter) PMID:32795445; (adult stage, in situ reporter) PMID:26884206; 3 more

Further genes annotated to more specific terms (5):
VGlut fru ChAT Mip Optix
